immunodeficiency 14
Mus musculus, Rat Genome Database disease ontology annotations

A combined T cell and B cell immunodeficiency characterized by B- and T-cell abnormalities and onset of recurrent sinopulmonary and other infections in early childhood that has material basis in heterozygous activating mutation in the PIK3CD gene on chromosome 1p36.22.

Identifier: DOID:0111936
Synonyms: activated PI3K-delta syndrome; APDS; APDS (Activated PI3K-delta Syndrome); APD Syndrome; IMD14; p110-delta-activating mutation causing senescent T cells, lymphadenopathy, and immunodeficiency
Parent terms: is a autosomal dominant disease; is a combined T cell and B cell immunodeficiency
Evidence codes: IAGP association of genotype and phenotype; ISO sequence orthology

Genes annotated directly (3):
- G6pdx (glucose-6-phosphate dehydrogenase X-linked): ISO from ClinVar PMID:10734064
- Pik3cd (phosphatidylinositol-4,5-bisphosphate 3-kinase catalytic subunit delta): IAGP from MouseDO; ISO from OMIM; ISO from ClinVar PMID:16199547
- Pik3r1 (phosphoinositide-3-kinase regulatory subunit 1): ISO from ClinVar PMID:10768093
